Organism: Homo sapiens
Source: Harmonizome dataset Rummagene Transcription Factor Associations 2026
Set type: transcription factor
Association: gene-transcription factor associations from automated text-mining of biomedical literature
Measurement: association by text-mining

Genes (12):
NRG1, THADA, MSMB, YWHAE, PIK3CA, NUTM1, PTK2B, INSR, RSPO2, MAST1, TAL1, FUS

Gene set: PMC11996883-jci-135-181659-s295.pdf-62-ETV6_ETV6
Study: PMC11996883
